Set: KEGG_MEDICUS_REFERENCE_HISTAMINE_METABOLISM_AND_TRANSPORT_IN_NEURON
Species: Homo sapiens
Database: MSigDB 2026.2.Hs, KEGG MEDICUS pathways
Description: Pathway Definition from KEGG: Histidine -- HDC -> Histamine(cyto) -- VMAT2 -> Histamine(vesicular) -> Histamine(extracellular) -- (SLC22A3,SLC29A4) -> Histamine(cyto) -- HNMT -> N-Methylhistamine. Histamine metabolism and transport in neuron. Pathway ID: N01912. Pathway type: Reference. Pathway class: nt06544 Neuroactive ligand signaling.
Exact source: N01912

Members (5):
- HDC (histidine decarboxylase)
- SLC18A2 (solute carrier family 18 member A2)
- SLC22A3 (solute carrier family 22 member 3)
- HNMT (histamine N-methyltransferase)
- SLC29A4 (solute carrier family 29 member 4)
